microRNA set: GO0035518 histone h2a monoubiquitination
Species: Mus musculus
Database: miEAA, miRWalk GO mature

microRNAs (2):
- mmu-miR-30e-5p
- mmu-miR-9-5p
